# TMEM119

Organism: Homo sapiens
Source: miEAA, miRTarBase mature

microRNAs (36):
hsa-miR-1226-5p hsa-miR-1236-3p hsa-miR-1323 hsa-miR-200b-3p hsa-miR-200c-3p hsa-miR-2114-3p hsa-miR-3126-5p hsa-miR-3154 hsa-miR-3156-3p hsa-miR-429 hsa-miR-4301 hsa-miR-4510 hsa-miR-455-3p hsa-miR-4698 hsa-miR-500b-3p hsa-miR-512-5p hsa-miR-532-3p hsa-miR-548o-3p hsa-miR-607 hsa-miR-6127 hsa-miR-6129 hsa-miR-6130 hsa-miR-6133 hsa-miR-6516-5p hsa-miR-6734-5p
hsa-miR-6750-5p hsa-miR-6757-5p hsa-miR-6772-3p hsa-miR-6822-5p hsa-miR-6823-3p hsa-miR-6834-5p hsa-miR-6844 hsa-miR-6849-3p hsa-miR-6875-5p hsa-miR-7515 hsa-miR-8063
